postsynaptic signaling pathway
Homo sapiens, SynGO expert annotations, shown on human orthologs

Identifier: GO:0098926
Parent terms: under process in the postsynapse
Child terms with annotated genes: postsynapse to nucleus signaling pathway (16)

Genes annotated directly (2):
- ARRB2 (arrestin beta 2): (Intact tissue, Genetic transformation, Whole-cell patch clamp) PMID 27886171
- NF1 (neurofibromin 1): (Intact tissue, Over-expression, Antagonist / agonist, Two-photon microscopy, Whole-cell patch clamp, FRET) PMID 24431436

Further genes annotated to more specific terms (16):
- PRR7 (proline rich 7, synaptic)
- RELA (RELA proto-oncogene, NF-kB subunit)
- KPNA2 (karyopherin subunit alpha 2)
- RNF10 (ring finger protein 10)
- WNT3A (Wnt family member 3A)
- CRTC1 (CREB regulated transcription coactivator 1)
- CABP1 (calcium binding protein 1)
- KPNA1 (karyopherin subunit alpha 1)
- CAMK4 (calcium/calmodulin dependent protein kinase IV)
- ANKS1B (ankyrin repeat and sterile alpha motif domain containing 1B)
- NSMF (NMDA receptor synaptonuclear signaling and neuronal migration factor)
- ABI1 (abl interactor 1)
- HTT (huntingtin)
- JAK2 (Janus kinase 2)
- NRG1 (neuregulin 1)
- STAT3 (signal transducer and activator of transcription 3)
